Organism: Homo sapiens
Source: miEAA, miRWalk Pathways mature

microRNAs (150):
hsa-let-7a-5p hsa-let-7b-5p hsa-let-7c-5p hsa-let-7e-5p hsa-miR-1-3p hsa-miR-100-5p hsa-miR-101-3p hsa-miR-103a-3p hsa-miR-106b-3p hsa-miR-106b-5p hsa-miR-10a-5p hsa-miR-1180-3p hsa-miR-122-5p hsa-miR-1229-3p hsa-miR-124-3p hsa-miR-125a-5p hsa-miR-125b-5p hsa-miR-126-3p hsa-miR-1260b hsa-miR-128-3p hsa-miR-129-1-3p hsa-miR-1296-5p hsa-miR-130b-5p hsa-miR-132-3p hsa-miR-133a-3p
hsa-miR-137-3p hsa-miR-138-5p hsa-miR-140-5p hsa-miR-141-3p hsa-miR-142-3p hsa-miR-143-3p hsa-miR-145-5p hsa-miR-146a-5p hsa-miR-146b-5p hsa-miR-148b-3p hsa-miR-149-3p hsa-miR-149-5p hsa-miR-155-5p hsa-miR-15a-5p hsa-miR-15b-5p hsa-miR-16-1-3p hsa-miR-16-5p hsa-miR-17-5p hsa-miR-181a-5p hsa-miR-181d-5p hsa-miR-183-5p hsa-miR-184 hsa-miR-185-5p hsa-miR-186-5p hsa-miR-18a-3p
hsa-miR-191-5p hsa-miR-192-5p hsa-miR-193a-3p hsa-miR-193b-3p hsa-miR-194-5p hsa-miR-195-5p hsa-miR-196a-5p hsa-miR-199a-3p hsa-miR-199a-5p hsa-miR-19b-1-5p hsa-miR-200a-3p hsa-miR-200b-3p hsa-miR-200c-3p hsa-miR-204-5p hsa-miR-205-5p hsa-miR-20a-5p hsa-miR-21-5p hsa-miR-214-3p hsa-miR-215-5p hsa-miR-216a-5p hsa-miR-221-3p hsa-miR-222-3p hsa-miR-224-5p hsa-miR-23b-3p hsa-miR-24-3p
hsa-miR-25-3p hsa-miR-26a-5p hsa-miR-26b-5p hsa-miR-27b-3p hsa-miR-28-5p hsa-miR-296-3p hsa-miR-29a-3p hsa-miR-29b-3p hsa-miR-29c-3p hsa-miR-302a-3p hsa-miR-302b-3p hsa-miR-302c-3p hsa-miR-302d-3p hsa-miR-30a-5p hsa-miR-30b-5p hsa-miR-30c-2-3p hsa-miR-30c-5p hsa-mir-31 hsa-miR-31-5p hsa-miR-32-5p hsa-miR-320a-3p hsa-miR-320b hsa-miR-324-5p hsa-miR-330-3p hsa-miR-330-5p
hsa-miR-331-3p hsa-miR-335-5p hsa-miR-337-3p hsa-miR-339-5p hsa-miR-33a-5p hsa-miR-34a-5p hsa-miR-34b-5p hsa-miR-34c-5p hsa-miR-3615 hsa-miR-375-3p hsa-miR-377-3p hsa-miR-378a-3p hsa-miR-378a-5p hsa-miR-423-3p hsa-miR-423-5p hsa-miR-424-5p hsa-miR-425-3p hsa-miR-425-5p hsa-miR-429 hsa-miR-433-3p hsa-miR-451a hsa-miR-484 hsa-miR-497-5p hsa-miR-500a-3p hsa-miR-518b
hsa-miR-519d-3p hsa-miR-542-3p hsa-miR-559 hsa-miR-584-5p hsa-miR-608 hsa-miR-610 hsa-miR-615-3p hsa-miR-625-5p hsa-miR-652-3p hsa-miR-661 hsa-miR-7-5p hsa-miR-708-5p hsa-miR-744-5p hsa-miR-760 hsa-miR-766-3p hsa-miR-769-5p hsa-miR-877-3p hsa-miR-9-3p hsa-miR-92a-3p hsa-miR-92b-3p hsa-miR-93-3p hsa-miR-93-5p hsa-miR-96-5p hsa-miR-98-5p hsa-miR-99a-5p

microRNA set: WP185 Integrin mediated cell adhesion
